Organism: Homo sapiens
Source: ChEA3 tissue library, all tissues
Content: genes co-expressed with the factor in samples of this tissue

Co-expressed genes (300):
SOX2, MAP2K6, HSBP1, SNRPGP14, GOLGA2P2Y, RP11-12A20.4, POT1, ACVR2B, SP8, SALL2, PAICSP4, SALL1, VANGL2, GREB1L, RGMA, TTYH1, RCOR2, SOX3, LRIG1, SMOC1, ID4, CSMD3, KIAA0408, FGFBP3, CNTFR,
EMX1, MARCKSL1, RP11-182J1.14, PRTG, FGFR1, CACNG7, SEMA5B, LAMTOR5, NSMCE3, RBFOX2, CRB2, PCDH19, PCDHGA5, NOX1, POU3F3, GLI3, SOX1, AC006042.8, AC007365.4, GPSM1, HES5, RP11-107F6.4, EXD3, RAX, FZD3,
SPPL3, IGDCC3, NBR2, JAM2, FZD2, MSI2, QKI, DDR1, ITGA6, TSPAN18, PTPRS, ZSCAN18, DTX4, DAQB-143M3.10, FOXB1, AC025335.1, TSPAN11, LRRN1, LLNLF-187D8.1, EPHA4, GOLM1, PHF6, ZNF462, CACHD1, ZNF423,
ZNF219, ERH, SMO, LPAR2, ZNF521, RP1-276J11.2, XXBAC-BCX105D18.9, CSPG5, RPS27P25, ZNF618, SDK2, TMEM252, DCLK2, LRRC37A5P, EFS, IGF2BP2, RPS27, CADM4, SALL3, HNRNPA1, MED19, NLGN2, RND2, GTF2IP1, EPHB2,
RP11-146F11.2, TMEM9, LLGL1, MRPS26, SRGAP3, ADGRL2, GLI2, AFDN, MSX1, SOX9, MYH10, MTA3, RPL37A, IRX2, CENPV, GDPD2, TEAD2, FAM133B, PTCH1, FOXH1, NES, SYT9, TSNAXIP1, KLHDC8A, PPT2-EGFL8,
NDUFB5, PLEKHG4B, POU3F4, APBB2, YWHAE, HES6, RFX4, DPYSL5, ZEB1, DPYSL3, CHD7, RPL31, SSBP3, DPYSL4, PCGF2, RPL41, UBE2R2, WSCD1, NTRK2, CCDC177, HIP1, FEZF1, COL2A1, CIB2, CELSR2,
RPS19, LRRC66, LIN28A, ILDR2, KHDRBS1, IGFBP2, AC068724.1, WDR54, CCDC74B, MEX3A, CECR2, AC004953.1, PATZ1, FJX1, QSER1, SKIDA1, APPL2, ARVCF, OTX2, DIPK1C, LRRC4, MAP3K19, TYRO3, DRAXIN, RPL9,
ABI2, PWWP2A, CBX1, CBX2, POU3F2, AUTS2, RHBDL3, AC079741.2, NYAP1, FAM229B, NEO1, SIX3, FAM171A2, SFRP2, KDM5B, CDH2, CTB-50L17.2, SCN1A, ABAT, EN2, SHROOM3, TPM1, BOC, WASF3, MDK,
HMGA2, RAB36, CASK, CDK5R1, UIMC1, TMSB15A, THAP6, FAM181B, ATP5MC2, ARL3, GRAMD4P3, NCAN, NDUFA12, FZD7, RPS29, RPL17, COL4A6, RPL13A, FGFR2, CYTH2, CSRP2, RP11-410L14.1, EFNB2, FBN3, NPAS3,
MEIS3, TCF12, MAGED4B, EDNRB, CTNND2, NTN1, LRP2, ZFTA, RP11-339B9.1, PLPPR3, CDH4, KIF1B, FIGN, HES3, NFATC4, NKAIN1, PSRC1, CTXN1, FRG2, ZNRF3, NDN, NR2F1, BICD1, HEY2, KIF21A,
COL6A4P1, CCDC14, ZIC5, LRRC9, DGCR8, CTD-2218G20.1, SLIT1, WDR19, H3-3A, PIMREG, TCF7L1, NKAIN4, SEMA6A, PCDH11X, DTX3, RPLP1, SYT11, IGF2BP1, SNRPD1, GOLGA2P10, AC069154.4, RGS20, PTPRD, HES4, GCSH,
APCDD1, CTD-3105H18.14, PNISR, CELSR1, TLE4, FOXG1, TOX3, GPM6B, CHRNA7, RPL21P132, RP5-1052M9.1, SDC3, IL17RD, HSP90AA1, CTD-2015B23.2, SRR, B4GALNT4, TOGARAM1, DNALI1, RP11-262M14.2, GAREM2, KRT8P10, KIF6, NDUFA6, RPL11

Transcription factor: SOX21 (SRY-box transcription factor 21)
